Organism: Candida albicans SC5314
Source: Candida Genome Database phenotype annotations

Genes whose perturbation gives this phenotype (1):
- GRP2 (Grp2p): null, homozygous diploid, classical genetics PMID:29017767

Phenotype: chemical compound accumulation: increased (pyruvate)
Parent terms: is a chemical compound accumulation: increased
